Organism: Rattus norvegicus
Source: Gene Ontology annotations
Aspect: molecular function
Evidence codes: EXP inferred from experiment; IEA electronic annotation; ISO sequence orthology

Genes annotated directly (1):
- Alox12b: enables, EXP PMID:23382512; IEA; ISO

GO term: arachidonate 12(R)-lipoxygenase activity
Catalysis of the reaction: arachidonate + O2 = (5Z,8Z,10E,12R,14Z)-12-hydroperoxyicosa-5,8,10,14-tetraenoate.
Identifier: GO:0106237
Parent terms: is a oxidoreductase activity, acting on single donors with incorporation of molecular oxygen, incorporation of two atoms of oxygen
